embryonic retina morphogenesis in camera-type eye
Bos taurus, Gene Ontology annotations

The process in which the anatomical structure of the retina is generated and organized in a camera-type eye during the embryonic life stage.

Identifier: GO:0060059
Parent terms: is a embryonic morphogenesis; part of retina morphogenesis in camera-type eye
Aspect: biological process
Evidence codes: IEA electronic annotation

Genes annotated directly (3):
- HIPK2 (homeodomain interacting protein kinase 2): involved in, IEA
- PROX1 (prospero homeobox 1): involved in, IEA
- PROX2 (prospero homeobox 2): involved in, IEA
